Organism: Xenopus tropicalis
Source: Alliance of Genome Resources disease annotations
Evidence codes: IEA electronic annotation

Associated genes (1):
- gatb (glutamyl-tRNA(Gln) amidotransferase, subunit B): implicated via orthology, IEA based on GATB (Hsa)

Disease: combined oxidative phosphorylation deficiency 41
A combined oxidative phosphorylation deficiency that has material basis in homozygous or compound heterozygous mutation in the GATB gene on chromosome 4q31.3.
Identifier: DOID:0112119
Synonyms: COXPD41; GATB-RELATED CONDITION
Parent terms: is a autosomal recessive disease; is a combined oxidative phosphorylation deficiency
